cataract 45
Caenorhabditis elegans, Alliance of Genome Resources disease annotations

A cataract that has material basis in homozygous mutation in the SIPA1L3 gene on chromosome 19q13.

Identifier: DOID:0110262
Synonyms: CTRCT45
Parent terms: is a autosomal recessive disease; is a cataract
Evidence codes: IEA electronic annotation

Associated genes (1):
- sipa-1 (Rap-GAP domain-containing protein): implicated via orthology, IEA based on SIPA1L3 (Hsa)
